Cell Proliferation
Homo sapiens, miEAA, TAM Function precursor

microRNAs (80):
- hsa-let-7a-1
- hsa-let-7a-2
- hsa-let-7b
- hsa-let-7c
- hsa-let-7d
- hsa-let-7e
- hsa-let-7g
- hsa-mir-1-1
- hsa-mir-1-2
- hsa-mir-124-1
- hsa-mir-124-2
- hsa-mir-124-3
- hsa-mir-125b-1
- hsa-mir-125b-2
- hsa-mir-127
- hsa-mir-129-1
- hsa-mir-130a
- hsa-mir-140
- hsa-mir-143
- hsa-mir-145
- hsa-mir-146a
- hsa-mir-150
- hsa-mir-15a
- hsa-mir-15b
- hsa-mir-16-1
- hsa-mir-16-2
- hsa-mir-17
- hsa-mir-196b
- hsa-mir-199a-1
- hsa-mir-199a-2
- hsa-mir-200a
- hsa-mir-200b
- hsa-mir-200c
- hsa-mir-203a
- hsa-mir-203b
- hsa-mir-206
- hsa-mir-21
- hsa-mir-210
- hsa-mir-22
- hsa-mir-221
- hsa-mir-222
- hsa-mir-224
- hsa-mir-24-1
- hsa-mir-24-2
- hsa-mir-27b
- hsa-mir-29a
- hsa-mir-29b-1
- hsa-mir-29b-2
- hsa-mir-29c
- hsa-mir-34a
- hsa-mir-34b
- hsa-mir-34c
- hsa-mir-373
- hsa-mir-374b
- hsa-mir-378a
- hsa-mir-378b
- hsa-mir-378c
- hsa-mir-378e
- hsa-mir-378f
- hsa-mir-378g
- hsa-mir-379
- hsa-mir-429
- hsa-mir-433
- hsa-mir-449a
- hsa-mir-449b
- hsa-mir-451a
- hsa-mir-451b
- hsa-mir-492
- hsa-mir-494
- hsa-mir-503
- hsa-mir-509-1
- hsa-mir-509-2
- hsa-mir-509-3
- hsa-mir-9-1
- hsa-mir-9-2
- hsa-mir-9-3
- hsa-mir-92a-1
- hsa-mir-92a-2
- hsa-mir-92b
- hsa-mir-93
